Gene set: PMC7553275-ppat.1008851.s008.xlsx-UP EAEC Genes overlap-Unique To Duodenum
Species: Homo sapiens
Database: Enrichr library Rummagene signatures
Study: PMC7553275
Set type: gene sets mined from supplementary tables of open-access papers
Resource: https://rummagene.com/

Labelled up (227):
GIPR, PTP4A1, SARAF, UBOX5, DGKE, TIMP2, SHC2, PLAUR, CAMK2N1, SDCBP2, OASL, TNFSF12-TNFSF13, MMP14, SIRT6, CLDN9, MVD, ELOVL1, FOXA3, URAD, CERS5, PLA2G3, MT-CO2, TGFB1, BRI3, ABHD17C,
HYAL2, PYCARD, SYT8, H2BC5, TMEM238L, AMN, CDK2AP2, ENKD1, PABPN1, CCDC85B, ABI3BP, FCHO1, LHFPL2, SHPK, SEC61A1, CPEB3, COX6B2, PABIR2, GOLT1A, SIPA1, SPPL3, KRT10, WBP2, PERM1, LDLR,
TMEM134, NAT14, F2R, COMTD1, PCSK9, FHL2, LGALS9C, VAMP2, GFPT1, LGALS9, PRXL2C, SLC17A9, IER2, CNN2, DPM3, PAFAH1B2, FEM1B, HTR1D, MT-ND2, ZFAND2B, ECH1, DHCR7, TPP1, MT-ND3, TMEM141,
TBX3, MAPK3, AEBP2, DNAJC4, ZNF358, KCNK5, MBOAT7, FPGS, AGPAT2, FOXO3, SLC15A3, DUSP6, LGALS9B, ZNF503, EGFL7, PMP22, MARK4, STX4, ADRA1D, RYBP, RPIA, MRPL23, GPRC5C, MIDN, PBXIP1,
STC2, POLR2I, SLC20A1, BHLHE40, PER1, NEDD8, BCL10, MVK, SLC75A1, MAN1A1, GTF3C5, CLIC3, TNFSF12, SQLE, ETS2, PLBD2, SSNA1, FUT1, LMNA, POU2F3, ISG15, MT-CYB, MT-ATP8, MSMO1, ENO2,
CDYL2, PEDS1, NPC1L1, SREBF1, AGPAT1, STARD4, FOS, NKIRAS2, UBXN1, MT-ND5, TMEM219, CTDNEP1, IRF7, CDKN1C, TMEM160, ATP6V1A, DPYSL2, DDAH2, VASP, SCNN1A, YJU2, PROC, PSMA1, TMED7, CLDN4,
SULT2B1, GSKIP, PDE9A, BBLN, TMBIM1, PPP1R14C, CA12, HSD17B7, THOC6, TMUB2, PEDS1-UBE2V1, LNX2, ACSL4, PRDM1, ABHD14B, MT-ND1, EHD2, HCFC1R1, ISY1-RAB43, INSIG1, C1QL1, SH3RF1, HMGCS1, ENTPD8, IGFBP3,
MT-ND4L, TRIB3, H1-0, GLIS3, CA9, CCNJL, LAMTOR4, PITX1, VKORC1, ADAP1, TRAPPC6B, FSTL3, DAG1, MT-ATP6, PCYT2, EFNA1, KLF4, SCD, MT-ND4, TMED7-TICAM2, ISY1, NDUFA11, ARPC4, PGLS, SLC34A2,
DLK2, YPEL3, RRAGC, CPNE7, MED11, H1-3, CYP1B1, FKBP1B, METRNL, DDIT3, TMEM74B, VEGFB, FAAP20, GPN2, MT-CO3, TSPO, E2F3, BCL2L1, MYADM, DLL1, TPBG, ZFP36L2, ATF6B, ID1, IER3IP1,
MNT, GRINA
